Organism: Homo sapiens
Source: ChEA3 tissue library, breast
Content: genes co-expressed with the factor in samples of this tissue

Co-expressed genes (300):
MTHFD1, MTFR2, HNRNPC, PRC1, SKA3, PLK4, RUMY4, SAE1, CENPN, CSE1L, RFC3, DEPDC1B, CSTF2, LMNB1, NCAPG2, MIS18A, EIF2S1, RRM2, HMGN2, CCNB2, LRR1, RUMY2, CCT5, CCNB1, ASF1B,
NUDCD1, AURKA, EXOC5, POLR3F, MAIP1, KIF23, UBR7, CDC25C, CENPA, CCNA2, H2AZ1, CKAP2, PSMA5, MASTL, SMIM15, PRIM1, CCT4, ENOPH1, CYB5B, RMI2, MAD2L1, FANCI, MRPL19, NIF3L1, CHCHD3,
RACGAP1, DUS4L, CEP55, GLRX2, ZBED8, EED, PSMG1, UNG, DSCC1, MGME1, RMI1, PSMA4, PTGES3, TPX2, RAD54B, CDC23, ATF1, FEN1, COQ2, PARS2, NCAPH, MRPS31P4, GMNN, HPRT1, TUBA1C,
RCC1, HSPA14, TTK, E2F8, POLE3, DEPDC1, CKS1B, KIF20A, ALKBH1, MRPL35, BUB1, CDK1, CDK2, RAN, DLGAP5, BRMS1L, VBP1, MED20, CDKN3, ERCC6L, PSMD10, MCM6, CENPO, ARHGAP11A, PCNA,
NCBP1, PSMD12, RP11-73M18.2, WDHD1, POLE2, CACYBP, HASPIN, CKS2, HNRNPAB, CDCA8, UBE2C, PPP2CA, CDK4, CHCHD4, OIP5, PPIL1, DCLRE1B, PDSS1, MMADHC, CENPQ, IFT52, PRMT5, YWHAE, ZWINT, C4orf46,
NUDT2, ERH, PIMREG, CDCA5, MRM2, CDCA4, CHAC2, KARS1, STMN1, PRPF4, KNSTRN, DPM1, ATP5PB, TIMM9, SACK1D, FUCA2, SET, VRK1, CUL2, C9orf40, FKBPL, MCTS1, KIF4A, RFWD3, TMX1,
KIF11, DBF4, MCMBP, NANP, IMMT, YME1L1, PSMC2, TDP1, RPP40, SKA2, CCT7, SUPT16H, TMEM38B, RAD23B, NUDT5, MSH2, DARS2, SUV39H2, SEPHS1, PSMA3, PI4K2B, SNRPC, HMGB2, GNPNAT1, PPAT,
TMPO, BLM, NPM1, CCNE2, BORA, YWHAZ, FIGNL1, YWHAQ, MCM2, PSRC1, HSPA9, USP39, SLC25A5, TYMS, PLK1, DCAF13, CIP2A, STIL, SNRPE, MELK, RNASEH2A, GON7, CENPH, ATP23, MED30,
DCTPP1, PBK, UBE2E1, TIMM8A, C1QBP, NOL11, RPE, UBE2A, NIP7, MCM3, BTF3L4P2, DNAAF2, KPNB1, TFAM, ZBTB9, PSMC3, UTP14A, MZT1, SUMO3, SRSF1, RPA2, PSMB5, CNIH1, XRCC5, DNAJC8,
CDC45, RAD54L, NUSAP1, NUP54, NUFIP1, GLO1, DHFR, HAT1, VTA1, PARPBP, TEX30, NCAPG, SLBP, TMEM97, DHX9, ZNF887P, SLC25A3, CIAO2A, XRCC6, PRPS2, KIF2C, DLD, MRPL9, LYSET, MRPL15,
MND1, TOPBP1, TUBA1B, UBE2T, COX5A, SNRPA1, GINS1, OTUD6B, RRP36, GEMIN5, ZNF287, RFC4, PRELID3B, PHF19, EIF5, PRIM2, CPSF3, PAICS, MCM4, AURKB, AHSA1, CDC25A, NDC80, NUDT15, CFL1,
ZFP1, TXNDC9, PDCL3, MNAT1, KPNA2, CENPI, TRA2B, GCSH, TCF19, THOC7, NONO, FBXO5, MTFR1, NRAS, ANP32E, HMCES, WDR5, GGH, MKRN2, HNRNPK, THOC3, CEP85, GRSF1, CDCA2, METTL18

Transcription factor: THAP10 (THAP domain containing 10)
